# SAGA-type complex

Organism: Candidozyma auris
Source: Gene Ontology annotations
Aspect: cellular component
Evidence codes: IEA electronic annotation

A histone acetyltransferase complex that acetylates nucleosomal histones H2B, H3, or H4 and is required for the expression of a subset of Pol II-transcribed genes. This complex includes the acetyltransferases GCN5/KAT2A or PCAF/KAT2B, several proteins of the ADA, SGF and SPT families, and several TBP-associate proteins (TAFs).

Genes annotated directly (2):
- CJI97_001284: part of, IEA
- B9J08_001320: part of, IEA

Further genes annotated to more specific terms (1):
- CJI97_004936

Identifier: GO:0070461
Synonyms: SAGA family complex
Parent terms: is a histone acetyltransferase complex
Child terms with annotated genes: SAGA complex (1)
